Transcription factor: TGIF2LY (TGFB induced factor homeobox 2 like Y-linked)
Species: Homo sapiens
Database: ChEA3 tissue library, prostate
Content: genes co-expressed with the factor in samples of this tissue

Co-expressed genes (300):
RP11-320A16.1, ACTRT1, RP11-32D4.1, AC093716.1, RP11-382F24.1, FAM8A2P, RP1-20I3.3, TGIF2LX, VENTXP5, PTGFR, RARRES2P6, RP11-328P23.2, TAFA4, FTHL17, TUBA3C, IFNL3P1, AP000721.4, GSTA2, SOHLH1, PES1P1, MAGEA1, LL0XNC01-116E7.4, PRMT6, AQP5, SRD5A1P1,
GRIN2C, HIGD1AP13, RP11-402P6.13, LRRC37A14P, RP11-133N21.12, RPL6P5, MAFB, ABHD17AP8, VN1R93P, GAGE12B, PASD1, PAGE1, SLC9A3P1, AC009494.3, TTR, POMP, PAGE5, SSU72P6, RP11-402P6.12, XAGE3, OTOP3, LL22NC03-102D1.16, TUBA3E, GSTA1, MMP15,
BBS10, AP1S1, RP11-368M16.8, AC138028.1, SNX33P1, MS4A13, POLR1D, MBD3L2, IGHEP1, RP11-895M11.2, HINT1P1, ART2P, LNX2, UQCRFS1, PCCB, RP5-905H7.10, CT47A6, GAPDHP52, RP11-478L17.1, OR2W6P, WT1, MICU2, GPRIN2, ANKRD20A10P, MRPL57,
RP11-313M3.1, CYCSP19, PNMA6B, RP11-282M24.1, KCNE2, HBQ1, NCBP2L, PDK3, CLDND2, SSX4, SSX4B, CT47B1, LUZP4, NUDT8, MAGEB6B, FUOM, TST, RPL22L1, ELOCP28, DUSP21, DMRT1, AIF1L, CH507-254M2.6, RP13-60P5.2, TRIM49C,
AC005758.1, RP5-1055C14.6, GSTM3, BCAP31P1, MBD3L3, AC021021.1, CCDC177, AC073135.7, SEPTIN14P13, SEPTIN14P3, SEPT14P9, NDN, ARL2BPP10, GPC5, BRWD1P2, ATP5PB, RP11-554D14.4, PRDM12, IL17D, ABCD3, LYSET, IGHV3-38, GCHFR, MAJIN, MTMR6,
SLX9P3, RP11-314A20.1, ETV2, KRT10-AS1, EID1, MRPS33, TRIM49, MESP2, HTR2C, ACTL9, RP11-601I15.1, TMEM183A, CXorf49, CXorf49B, CTD-2290P7.1, OR8G3, AC074338.5, RSPH14, SLC39A8, LYPD8, COX5A, PIGK, NDUFS5P4, ANKRD63, NPTX2,
GNG5, PGBDF, GTF3A, AC243734.1, RRAGA, TMEM135, MAGEE2, LLNLF-136C3.1, DHFRP1, SPG21, SDHAF3, MYO5BP2, HENMT1, RPS18, RP4-775C13.2, ADCK2, ISCA1P1, HAUS6P3, TKTL1, DLL3, MTCH2, TAF9, GSC2, SPIC, RGS9BP,
RP5-862K6.4, U82670.9, MBD3L4, GPM6BP1, GPM6BP2, CT47A1, MMD2, SMCP, MED15P4, DOLK, LRRC30, GPR50, ARPC1A, ATP6V1B2, RNF11, TMEM14A, RP11-293I14.2, CRIP1P3, H2BC2P, CALR3, PIGW, DDT, AC087499.9, ETFA, TPI1P2,
UTF1, ERVMER34-1, TREHP1, ECHS1, SAYSD1, CTD-2144E22.11, SLC38A8, H4C10P, RP11-638D14.1, SHBG, PPIAP28, AF131216.1, SSU72L6, CCNG1, RP11-169L17.5, PEX39, RP11-344N17.9, RP11-157F24.1, ZMPSTE24, MTPN, ACOT1, KLHL9, LAMC3, LRRC8D, HSPE1P20,
MCTS2, PRDX3, DASS-312M4.10, CDK5, MRPL37, SSU72L1, B3GLCT, ALOX15, USP17L19, AL050303.12, THNSL1, INTS5, RP11-758B24.1, MAGEA6, PRAMEF27, PRELID3BP5, CENPS, GTF2E1, NHLRC4, UQCRHP1, SMPDL3B, RP11-178L8.4, KRT18P27, CMBL, PIK3CB,
MARS2, NUDT16L2P, OR6C71P, CST9L, SLC25A13, PHKG1P4, TXNRD3, TFF2, ELF5, BCAP31P2, LYSMD2, NDUFB4, PTPN20, IPO8, TP53TG3HP, RPF1, CTD-2200P10.1, COQ5, SGPP1, MRPS15, TRBV6-9, CXorf51B, TSPY17P, H2BC1, SPIN2B,
NAGA, LL22NC03-23C6.15, ZNRF4, SLC25A1P5, PRSS36, ZDHHC20P1, SWI5, NDUFAB1, CCDC126, MTFR1, DPH5, SYCN, SLC25A33, SMIM45, WNT8B, SMIM30, AP000350.10, PDX1, NXF3, UBE3C, H2AC1, UQCRH, YTHDF2, MAGEB6, OOSP2
